Organism: Homo sapiens
Source: TransmiR v3, ChIP-seq

Level 1: binding at a predicted promoter (40):
hsa-mir-7854, hsa-mir-12136, hsa-mir-1284, hsa-mir-326, hsa-mir-3132, hsa-mir-3193, hsa-mir-3648-2, hsa-mir-3135a, hsa-mir-6504, hsa-mir-5010, hsa-mir-4672, hsa-mir-8089, hsa-mir-640, hsa-mir-6730, hsa-mir-6077, hsa-mir-10396a, hsa-mir-4793, hsa-mir-548s, hsa-mir-5087, hsa-mir-3679, hsa-mir-548o, hsa-mir-22, hsa-mir-1293, hsa-mir-153-1, hsa-mir-3649,
hsa-mir-339, hsa-mir-548at, hsa-mir-6724-3, hsa-mir-144, hsa-mir-4638, hsa-mir-6846, hsa-mir-5194, hsa-mir-6738, hsa-mir-505, hsa-mir-4492, hsa-mir-11401, hsa-mir-4740, hsa-mir-4732, hsa-mir-451a, hsa-mir-6800

Level 2: binding at a promoter supported by high-throughput data (20):
- hsa-mir-1180
- hsa-mir-1278
- hsa-mir-1302-5
- hsa-mir-1908
- hsa-mir-3165
- hsa-mir-324
- hsa-mir-3652
- hsa-mir-4448
- hsa-mir-4452
- hsa-mir-4485
- hsa-mir-4512
- hsa-mir-4653
- hsa-mir-4706
- hsa-mir-5193
- hsa-mir-5695
- hsa-mir-6866
- hsa-mir-7-3
- hsa-mir-8063
- hsa-mir-92b
- hsa-mir-937

Transcription factor: MYNN (myoneurin)
